GO term: pronephric nephron development
Species: Sus scrofa
Database: Gene Ontology annotations
Description: The process whose specific outcome is the progression of the pronephric nephron over time, from its formation to the mature structure. A pronephric nephron is the functional unit of the pronephros.
Identifier: GO:0039019
Parent terms: is a nephron development; part of pronephros development
Aspect: biological process
Evidence codes: IEA electronic annotation

Genes annotated directly (1):
- SEC61A1 (SEC61 translocon subunit alpha 1): involved in, IEA
